# TG(15:0/18:3(9Z,12Z,15Z)/22:6(4Z,7Z,10Z,13Z,16Z,19Z))

Organism: Homo sapiens
Source: Harmonizome dataset HMDB Metabolites of Enzymes
Set type: metabolite
Association: protein-metabolite associations by manual literature curation
Measurement: association by literature curation

Genes (34):
MTTP, PNLIPRP2, DGAT2, MGLL, LIPC, LIPG, CPT1A, CPT2, PNLIPRP1, LIPE, PNPLA4, LPL, MOGAT3, APOE, CPT1B, CD36, PLB1, APOA1, APOB, LIPA, PNPLA3, DGAT1, LIPF, APOA4, MOGAT2,
APOA5, SLC27A1, MOGAT1, P4HB, APOC3, CEL, CES1, PNLIP, CETP

Link: http://www.hmdb.ca/metabolites/HMDB43654
